Retrochiasmatic area
Mus musculus (genes given as human orthologs), Harmonizome dataset Allen Brain Atlas Adult Mouse Brain Tissue Gene Expression Profiles

Set type: tissue
Association: gene-tissue associations by differential expression of gene across tissues
Measurement: gene expression by in situ hybridization

High expression (1485):
NOTUM, TUBAL3, DAAM1, SPINT1, SKIC3, PRPSAP1, PKD1L1, QRFP, GOLGA5, SULT1B1, OR56A4, N4BP2L1, SZRD1, CUL4A, METTL22, SSH3, KANSL1, TRMT11, CFD, PRRC2B, UGT2B10, SLC67A1, ZNF8, HNRNPD, TEAD2,
CNIH2, FAIM2, ATG10, TAF12, DMRTB1, CAMP, SMTNL2, DDX31, DPP7, PAK1IP1, CRABP1, REV3L, PUS7L, DIABLO, MLANA, CEBPA, GLOD5, USB1, CSPG5, CPLANE1, IGFBP1, VPS11, ABCB4, ALKBH8, ERP29,
NAB2, LYSET, DPPA4, VKORC1L1, NEO1, SLC38A10, CYP26A1, HSD17B13, PER2, SLC29A3, NFKBID, NUP58, GALNT1, IMMP2L, ZSCAN10, UMOD, SPMAP2, ARR3, LTF, E2F1, CCT6B, RNASE2, MGAM, BBOX1, SASH3,
RPS25, MAIP1, MFAP2, SMTN, VCPKMT, RPL11, TELO2, MANSC1, RDH16, MARVELD3, TCEA3, PRKCSH, G6PC1, ANAPC5, RIOX2, IFITM3, PECR, DUOXA1, ILDR1, MAJIN, SASS6, PPP1R26, C9orf152, HSD3B7, KMO,
TMEM248, TFCP2, PRKN, BRD3, AMPD3, NAA30, TAP1, RNF186, FBXO21, GPC2, TMEM208, MKNK1, NLRC3, CEP250, MAPKAPK5, ACP2, C1GALT1, ARL8A, MRPS23, RPS15, GPR17, WBP1, TEX28, IRF1, CREM,
CST11, KISS1R, ISCA1, GDPGP1, TMPRSS11D, ATOH1, CASTOR1, RUSC1, EIF3H, MRPL32, NXF1, TMEM190, DDX55, GDF9, RARS1, SLC16A13, SET, HYCC1, TRIP4, VPS37C, DPF1, TOMM20, VTI1B, IGBP1, TTC24,
CMC2, CPSF4, KLF4, HEMGN, USP11, NAPRT, ALPK3, SDSL, GOLPH3L, MYL12B, APLN, PLPP2, LYRM2, RECQL5, RABL3, TBL3, FTCD, GSTP1, SERPIND1, CDK5RAP3, IFNAR1, EFNA2, HNF4A, C1orf198, OLIG1,
DENND3, CFAP418, CMPK1, RAD9B, CIRBP, FCRLA, SCAMP4, ZMYND15, CHTF18, ATP7B, EARS2, TBC1D32, SECTM1, VGF, SND1, IDO2, HSD3B1, KPRP, BYSL, METTL5, RPP21, NELFE, SFPQ, E2F2, PHC3,
SLC13A1, WFDC9, CES4A, THAP7, DTX1, CDC73, SPTSSB, POLD4, ZBTB5, FBXL20, TMT1B, BEGAIN, CYP1A1, CA8, ISLR, TMEM128, PSMB8, AGA, DIO2, DRAM1, F2, P2RX2, SFSWAP, SCARA5, SLAIN2,
SEMA5A, ODAD4, GJD4, IGF2BP1, HPDL, SYNGR3, SHQ1, MEIG1, SLC17A2, BLOC1S1, ACSM4, VIP, HAND1, ZNF598, CLEC11A, CELSR3, AVP, DCXR, KIRREL2, TXNDC5, NLRX1, OPALIN, DPH6, RCBTB2, DERL3,
PCDHB2, SLC22A13, TRIML1, NRSN2, CINP, UBE2Q2, ADAM28, PEX3, MACROD1, CMTM8, EPS8L1, PXK, LAD1, DNASE2, MPO, RTP1, VMA22, GTF2H2, PSMD14, EXOSC7, HOXB6, CYBB, CNOT6L, DAXX, EGFL7,
DPP6, SLC4A1, IKZF1, FASTKD4, CRYGS, CTSS, LY86, BTN1A1, RTL3, TMPRSS11A, CNOT10, LRR1, DRC10, EIF3I, DCAF12L2, PRG3, C17orf67, MAGEB16, MAP3K11, ENTPD1, COX7A2, SPZ1, UGT1A3, MRPS31, FAM162A,
RPS7, MPZL2, TMEM106C, COL9A2, AP4B1, C10orf88, CANX, MTARC1, ELF1, SLC47A1, MGAT1, ADCYAP1R1, MTIF2, VWA2, CD320, APBA3, ANKS4B, MCPH1, PLEK2, OR4B1, RLBP1, CAV3, DPYD, POLR1G, RCAN1,
NIPSNAP3A, LYPD4, NDN, HSPA4L, HCK, CEP63, CDX1, SMIM3, HOXB8, CIZ1, SMC4, SDCBP2, ASB9, MCMDC2, C12orf56, MTHFR, FOXL1, IFIT1B, MATCAP2, F2RL3, RNF213, CCL2, PARP9, PRPF3, NDUFV3,
SLC16A10, STON1, C17orf58, SVBP, MIA2, MAPKAP1, BRD8, GNB1L, HYAL4, NSUN2, CRYZ, JAM2, ULK3, ARG1, HYAL1, MED7, GOLT1A, MOGAT2, PLA2R1, VAT1L, SSC5D, INSL5, BET1, EBPL, PWP1,
BCL2L10, PFKL, GLMP, PLSCR1, GEMIN4, ANGPT1, SLC5A2, RANGAP1, POLA1, FIBP, CRABP2, SLC22A12, SULT1C3, MYPN, ADAT1, JUND, ESRP1, HTT, GBA2, TBC1D10C, RIN2, DHCR7, METTL8, ZNF551, PADI6,
MACROH2A2, ATAD5, CD300LD, RGS3, BMP15, SMC6, CLDN7, CCDC178, RBP4, RRH, CLDN22, ACTL7B, ANPEP, VPS13C, RTN4IP1, CXCL13, NOL3, P3H3, NT5E, STON2, REG3G, DEGS2, EFCAB7, RHBDD2, AHCY,
NAGA, RREB1, ACCS, NSUN4, PSAP, ARL2BP, SSH1, CACUL1, ESYT3, COQ4, POLDIP3, COG2, MTMR9, ANKRD11, RPL3L, RPS24, CHIA, ARL5B, MIOS, KAZN, ZCCHC9, SPATS2, EIF4A3, PSMD4, PANX3,
KCNE4, IMPA2, MASP2, SERPINA1, CYB561D2, SLC22A25, EXOC6, THAP1, LMAN1L, STEAP3, TMEM89, GRB7, SLC26A8, CLBA1, ADGRG1, LRRC45, AADAC, KLK10, RPP30, MFSD6L, FAM219B, GIN1, RPS21, TOR1AIP2, HIP1R,
PHF5A, CIAO3, KRCC1, MIS12, CASP8, DDHD1, RNF139, RAB27A, LRRC40, DAPK2, ARMC3, EXT2, ADHFE1, DHRS7, BHLHA15, CPA1, MLC1, P3H4, NXPE2, TWSG1, KIAA0040, TRIL, FUCA1, HAP1, GPS1,
TP53RK, PPCDC, ZC2HC1B, MYCBP2, PCSK1, VKORC1, UBE2T, SEZ6L, HAL, TOP3A, CSTF2, AP4M1, STC1, MORN1, SHTN1, ALPG, ZG16, MOGAT1, ART4, C19orf47, PRR5, TANGO2, MED8, COL6A2, CLRN3,
WDR72, IL4, NECTIN2, AGL, CCNJ, USP1, FOXC1, FBXO32, POP1, IL17RE, MTMR10, SELL, LRRC10, SIGIRR, OCSTAMP, GNAI2, MZT2A, RIPK3, C14orf119, SLC35F6, DDX19B, CHFR, DNAJC11, SFXN2, EZH2,
DNTT, SPINK5, CHSY1, ARMCX3, SLC14A2, BTBD16, OMG, RPF2, RBBP8, ARL6, FASTKD5, CCDC77, TRPM1, FHIP2A, TOM1, S100PBP, SRPX, PIK3R3, LRRC42, ADAMTS18, H2BC10, MORC1, TCTA, COMMD3-BMI1, ZFP36,
POGLUT2, BMF, PCDHGA12, RSU1, REXO2, ADCYAP1, CENPM, PLEKHA3, STMN4, P2RY14, FAM20A, MARCO, HTR3B, CDC42EP5, RIN3, BBS10, PTGER4, TEX22, FMO1, STK11IP, PDIA5, EXOC3L2, FAM217A, USE1, OR4K1,
COL4A3, DDAH2, BMP2, CLN3, TES, TREM2, NR3C1, MYLIP, JPH2, NUDCD2, ZNF658, ADAM30, LMBRD1, MEF2A, ZHX1, NR2C1, RPN1, AKR1B10, ERCC8, TMPRSS12, SH3YL1, CHD2, TMEM266, EBI3, VIL1,
EFHD1, CSNK1E, TSR3, BIRC5, NUF2, PEG10, THBS2, GPR85, RAB17, PLCD1, CHP2, DCDC2, AQP7, PLSCR3, ARHGDIA, MOB3B, AR, CALR, NCK2, BARX2, F3, MARCKSL1, GRHL2, TSLIG3C, TMED4,
UNC119, TBXT, FBP1, ZFP41, NOC2L, WDR55, GRHL1, RGS1, CFAP298, ZKSCAN5, ITIH3, NUFIP1, CDK20, SLC22A6, TBCB, CXCR2, SLC15A2, SGIP1, RP1L1, DCLRE1B, PDIK1L, C8orf58, CLCA1, GTF2H1, DNTTIP1,
NR5A1, CD3G, IGSF1, STRIP1, MDFI, ANKRD34A, DTX2, CYB5D1, HS6ST2, TRAF3IP2, MINAR2, TM4SF5, PACRGL, NEURL2, KCNV2, HLCS, FAM91A1, DDX39B, SGPP1, RBM17, NR1D1, MPLKIP, ACTG1, TNIP3, ZNF408,
FAM53A, MACIR, UCK2, B4GALT3, KCNK2, ITGB6, PLA2G3, SLC3A1, AIMP2, TOMM6, SLC16A4, ZSWIM3, IRAK1, MMACHC, SLC18A1, TPP2, TUT1, XXYLT1, DUSP26, ANXA1, ANAPC4, UCP2, MIER2, GRAP2, MTFR1L,
NUPR1, IFT27, PLCB3, ME2, ANGEL2, CNOT4, CIMIP6, RALGPS2, STAG3, MYOZ1, TREH, TMEM121, MMP3, DERA, H3C15, SBSN, CD79A, MAEL, CATSPER3, MUC13, AQP2, RAX, TRIM28, P4HA2, TRAPPC5,
ATP6V0A2, PLA2G4B, BSPRY, SLC45A3, BEX3, PGR, XIRP1, FBXO8, PPP4C, PRKAB1, GCNT1, ITGAL, ZNF354A, MRPS15, IP6K2, ACSL1, ELOF1, IMPG1, MIOX, VPREB3, ACER3, ATG7, PPA2, FMNL3, GET4,
METTL2A, EZH1, GPAT3, NOP56, TM9SF1, USP27X, ZNF334, PLIN5, F13B, TMEM150B, ALX3, CMSS1, EMC6, HES7, SOD3, MINPP1, JMJD8, HEATR6, CTNS, ZFYVE26, PDK3, MTERF4, TAPBPL, CBLIF, EIF6,
CDK5R2, IL13RA1, FERMT1, TMEM185B, SNRPA1, KLK3, PITX1, SSR3, CTSK, APOBEC3B, RFX1, CENPQ, EMP3, SHOC1, PFDN4, CYP26B1, HORMAD1, CD5, TCIRG1, RAB13, CCDC127, USP21, SSR4, CCNB1, TMCC3,
TRPC4AP, PARVG, EMC3, DHFR, OXNAD1, PNCK, MYBPC3, C1orf74, CCIN, SPP2, SLAMF1, C1QTNF9B, MMP12, TBC1D23, TNRC6A, UTF1, METTL18, FAM229B, ERLIN2, THAP2, PIK3IP1, GK2, HAUS8, NT5DC2, TMEM176A,
GNL2, FGG, WNT8A, MATCAP1, FCER1G, GRAMD2B, GSTCD, SLC33A1, CD81, FXYD1, DAP3, TNFSF13, TUBG2, CD86, ENOX1, PAK3, LMCD1, NSMCE1, RBMX2, SUB1, HOXD10, TRA2B, CNN2, CHRNB1, KCNIP1,
COL5A2, DNAH8, CRLF2, SLC23A1, AARSD1, KATNA1, TEX9, KLHL36, TXNIP, CELA1, DCAF17, PPP1R9B, NAA80, PNLIP, CAV1, GPRASP3, SLC35E4, SLC35A1, ARL10, KRT7, RETN, PKHD1, NOC3L, AGPAT5, OR13A1,
MRPS24, PPIH, NLRP5, GRAMD1A, REPS1, SMC5, NATD1, ZDHHC20, HACL1, LAMB2, PDZK1, EID2B, MKLN1, TUB, ENKD1, LDB2, LDLR, NRG4, BCL2L14, MRPS5, CUL7, SLAMF7, LEFTY1, SLFNL1, PCTP,
KIFC2, SFT2D2, LAMA4, SLC25A32, MKI67, STAB1, ZAN, SNRPB2, PNPLA2, CFAP300, RFXANK, REC114, RALA, DLX1, HOOK3, ADCY6, LYSMD4, KRTCAP2, CLCA2, ATIC, POLQ, SLC23A2, TM7SF2, ERAP1, ERG,
ZNF263, CXCL10, TMPRSS7, TIMP1, DPAGT1, DDI2, RNF180, TMEM125, PCDHB14, ERCC3, GLYCTK, ZNF267, RNASE1, GARNL3, APPBP2, IFI35, AOX1, P2RY12, FBXO10, GNB3, CFAP68, TAS2R16, TRAF5, SIRT3, IL27RA,
BORCS7, FBXO2, TMEM161B, TAF9B, RNF144B, URI1, INTS9, GASK1B, IL17B, C1orf54, STIL, CAV2, EVL, EMG1, RHBG, PNOC, HDC, LMAN2L, CD8B, CSRP2, NOP16, HOXA10, REC8, CA4, WWP2,
OXT, IGF2BP3, POMC, C8orf33, ALKBH3, NBR1, SLC6A18, ADH1C, NUBP2, DDRGK1, FARS2, TRIM27, CCN5, LY9, TAF4, CLCC1, NPY1R, STX18, SDF4, MYLK, COLEC11, F10, NLE1, DYNC2H1, ERN1,
PRPSAP2, THOP1, LRRC2, FCGRT, AAR2, ANKRD44, ETAA1, MTCL3, LOX, CBX5, FAM89B, FAM193A, ADGRL2, CDRT4, RANBP10, SPARC, SIX3, RAD51, ZNF496, YTHDF2, LGALS9B, IRX1, SIX1, CEBPE, C20orf141,
FBP2, MMRN1, PAFAH1B2, NT5DC1, GNB2, CSTA, BLCAP, PCDH8, CHGA, GFPT2, LIG1, FADS1, NMUR2, DGKG, BTG3, GDF2, BCL2L11, HDAC10, WIPF1, GUCD1, ACSM2A, GABRP, PELI1, TMED3, MOV10,
PPP6R2, FLNA, APBB1, RBPMS, FBXO4, ORMDL1, SLC22A24, C11orf86, NCSTN, DPP3, LRIG1, DVL1, PSD, DPM3, JUN, CAMKMT, LRRC8D, SLC5A11, LYRM9, ATG16L2, SLC5A3, CEP120, ANXA10, GALK1, ACAD10,
JADE1, DGCR2, SCNN1G, CA5A, LUM, WWOX, SLC68A1, SSBP4, WDR46, TOR2A, LITAF, GCH1, MAP3K1, CCL22, CORO1C, PODXL2, BIRC3, TMLHE, CCN4, ARMC10, OMP, UFSP1, F9, MATN4, SYAP1,
LBH, CDHR2, SNRNP70, MTARC2, MAP3K14, FAM149B1, HIP1, GTF3C5, CD40, TMEM220, ZNF879, CEP41, SH3PXD2B, CPSF7, MMP8, STXBP1, CFAP410, ALDH16A1, BCS1L, CYC1, ATP6V0A4, ATP1A2, CSRP1, PLA2G5, UBXN2A,
RPA3, FAM221A, DNMBP, TMEM144, RNF170, MORN3, VSX2, CISD2, CAAP1, KRT17, PEBP4, ZBTB22, ASB6, FAM32A, SLC33A2, HYAL3, PABPC4, NGB, TMEM14C, NR1H3, RCC1L, SLC41A3, ZNF275, POLE, PCSK1N,
KIF15, ETFA, LLGL2, ZSCAN20, ART1, TMEM186, ASPN, GRB10, AIRE, CALHM2, CMTM4, WNT1, ABHD14B, DYTN, AHSG, RAB44, SDC4, LDLRAP1, TBC1D10A, GJB6, KMT5C, CAPN9, LIN54, MESD, LZTFL1,
HDAC6, GET1, SPINT2, MKRN1, OLFML1, LRP8, RPS6KA6, ABCA13, ASPDH, EMC10, FAM241B, KIF12, PSMG2, GPR37L1, MPG, EIF3M, MEIOC, NFATC1, MEFV, PRKG2, TNPO1, RPS19, HECTD2, UGT2B17, SLC16A14,
MMP19, MCM8, MXD3, CHAD, WNT2B, NETO2, AQP3, ARHGAP36, STYXL1, FUBP3, FANCE, LIN28B, LTC4S, GPATCH2, BNIP2, NDRG2, AMIGO2, MPZL3, PIGL, SERP1, FERMT2, CD5L, MRPS12, REEP3, HMOX2,
MYLK4, NMB, CYP4A22, RNPS1, TIMM22, CYP1B1, COQ8B, TMEM38B, BAZ1B, SGCE, ZNF488, OAS1, CCNH, SACK1A, SESN3, EDNRB, BLK, PHF6, C19orf81, KCNK18, DYRK1B, ATP13A4, PLA1A, GFRA1, NTRK2,
RBBP6, VDR, C19orf25, LCN2, MCM3, ZHX3, TFAP2D, ERP44, MMGT1, MATK, THAP4, CFAP161, KCNK16, FCGR2B, NUPR2, MBL2, MORC4, RCC1, TMEFF1, SARDH, GNPAT, ATPSCKMT, CABP4, CARHSP1, AIF1L,
ZPR1, GPR142, TRAPPC2, LGALS8, AAAS, TSLIG2, UBASH3A, ORMDL3, CRTC3, ZDHHC4, BACC1, TIMM50, SMPD2, ATP8B2, TMEM219, CIP2A, PRMT7, GPC3, ANXA13, RABL2A, CRIPTO, FGF19, PELI2, PARP8, CLEC12A,
GPX6, UBE3A, ZNF623, GAL, G3BP1, UBE2C, ZFYVE19, SNAI3, CD180, PIPOX, LGALS2, FLII, SLC15A3, RAD9A, ATF3, WEE2, BTC, MAP3K20, GJA5, HERC1, ABHD11, MTTP, CHPT1, PTH, D2HGDH,
MMP9, CDH3, MS4A8, IL1RAPL1, MCM4, TRIM39, RNASEH2A, MED21, RRP15, UNG, RNF138, RPS12, SYPL2, HOXD9, GSC2, H1-2, LSM2, ACSM3, CDX2, TARS1, C2, RBFOX1, PSMG3, BCR, OR14J1,
SIL1, SLC35B2, RASEF, HDGFL3, FXYD6, CWC15, GGT1, NUDT1, RHBDF2, RELB, OR4K5, GFI1B, SCP2, TP53BP1, ALDH9A1, SLC4A11, PCYOX1, DPH7, EDN2, SLC25A35, GDF15, ADAM12, HSCB, MMP7, BSND,
MRGPRX3, ENTPD8, ZNF565, NNAT, FAM227A, TRAFD1, SMG7, DDX49, ANO2, AKR7A2, HM13, CYP21A2, NUP42, H2AZ2, KIF2C, IL34, ASPHD2, MLF1, PHF3, FANCC, APOA1, THRSP, TOE1, TRIM31, LUC7L,
PDXK, UGT3A1, BUB3, UBP1, NR4A2, SNRPD2, SLC13A3, GEMIN5, TNFRSF8, FRG1, PTX4, TLR6, LZTS3, CYTIP, PDGFD, MEST, PRSS50, VAT1, MEGF8, CBR1, TMX4, GPR156, TCEA2, NFIL3, SYT13,
RPL8, PHETA2, EPM2AIP1, ZC3H6, OR5J2, LARP1, ARVCF, DONSON, GSTA3, FASLG, COX16, MYCBPAP, SLC4A5, TXNDC11, ALDH1L2, ZSWIM9, NME3, NUTF2, AVIL, CCDC15, ZSWIM1, QNG1, RNF40, DEPTOR, FZD6,
RBP3, TFAP2A, EPN2, PRF1, PLLP, SYTL5, IL2RB, TRMT6, LY6D, PLG

Low expression (145):
- NAPG (NSF attachment protein gamma)
- ATP13A1 (ATPase 13A1)
- TNK2 (tyrosine kinase non receptor 2)
- SMIM7 (small integral membrane protein 7)
- FIZ1 (FLT3 interacting zinc finger 1)
- TIMM10 (translocase of inner mitochondrial membrane 10)
- C18orf32 (chromosome 18 open reading frame 32)
- KPNA2 (karyopherin subunit alpha 2)
- GLT1D1 (glycosyltransferase 1 domain containing 1)
- OTOP2 (otopetrin 2)
- ZBTB17 (zinc finger and BTB domain containing 17)
- ZC3HAV1L (ZC3HAV1 like)
- PRDM2 (PR/SET domain 2)
- YAE1 (YAE1 maturation factor of ABCE1)
- ATP6V1G1 (ATPase H+ transporting V1 subunit G1)
- RMDN3 (regulator of microtubule dynamics 3)
- MICAL2 (microtubule associated monooxygenase, calponin and LIM domain containing 2)
- JMJD6 (jumonji domain containing 6, arginine demethylase and lysine hydroxylase)
- PYGO2 (pygopus family PHD finger 2)
- TRAK1 (trafficking kinesin protein 1)
- MMP10 (matrix metallopeptidase 10)
- ARID4B (AT-rich interaction domain 4B)
- ZKSCAN3 (zinc finger with KRAB and SCAN domains 3)
- PRSS36 (serine protease 36)
- ARNT (aryl hydrocarbon receptor nuclear translocator)
- LAMA5 (laminin subunit alpha 5)
- TMEM69 (transmembrane protein 69)
- ANXA11 (annexin A11)
- PNPT1 (polyribonucleotide nucleotidyltransferase 1)
- EEF1AKMT1 (EEF1A lysine methyltransferase 1)
- MME (membrane metalloendopeptidase)
- PITRM1 (pitrilysin metallopeptidase 1)
- RGS7BP (regulator of G protein signaling 7 binding protein)
- DVL3 (dishevelled segment polarity protein 3)
- CACNG7 (calcium voltage-gated channel auxiliary subunit gamma 7)
- BTBD8 (BTB domain containing 8)
- RARB (retinoic acid receptor beta)
- TTC9 (tetratricopeptide repeat domain 9)
- WDTC1 (WD and tetratricopeptide repeats 1)
- JAG1 (jagged canonical Notch ligand 1)
- ST3GAL5 (ST3 beta-galactoside alpha-2,3-sialyltransferase 5)
- PRRT3 (proline rich transmembrane protein 3)
- TLK1 (tousled like kinase 1)
- YPEL4 (yippee like 4)
- IPO7 (importin 7)
- HILPDA (hypoxia inducible lipid droplet associated)
- PCDHB8 (protocadherin beta 8)
- STEEP1 (STING1 ER exit protein 1)
- TBC1D2B (TBC1 domain family member 2B)
- ATG4B (autophagy related 4B cysteine peptidase)
- KIAA1217 (KIAA1217)
- WARS1 (tryptophanyl-tRNA synthetase 1)
- CDK16 (cyclin dependent kinase 16)
- FAM8A1 (family with sequence similarity 8 member A1)
- LARGE1 (LARGE xylosyl- and glucuronyltransferase 1)
- LOC728763
- POLG (DNA polymerase gamma, catalytic subunit)
- RABEP1 (rabaptin, RAB GTPase binding effector protein 1)
- PPP1R3D (protein phosphatase 1 regulatory subunit 3D)
- BUD13 (BUD13 spliceosome associated protein)
- SLC35C1 (solute carrier family 35 member C1)
- LIPE (lipase E, hormone sensitive type)
- MLLT6 (MLLT6, PHD finger containing)
- KDM3B (lysine demethylase 3B)
- CRISPLD1 (cysteine rich secretory protein LCCL domain containing 1)
- PREB (prolactin regulatory element binding)
- FUT2 (fucosyltransferase 2 (H blood group))
- IGF1R (insulin like growth factor 1 receptor)
- DNAJB14 (DnaJ heat shock protein family (Hsp40) member B14)
- DPH1 (diphthamide biosynthesis 1)
- TBC1D31 (TBC1 domain family member 31)
- ZNF18 (zinc finger protein 18)
- MAX (MYC associated transcriptional regulator X)
- PEX11G (peroxisomal biogenesis factor 11 gamma)
- CCDC85B (coiled-coil domain containing 85B)
- ACKR5 (atypical chemokine receptor 5)
- NABP1 (nucleic acid binding protein 1)
- GIGYF1 (GRB10 interacting GYF protein 1)
- IRAG2 (inositol 1,4,5-triphosphate receptor associated 2)
- NMNAT2 (nicotinamide nucleotide adenylyltransferase 2)
- BMS1 (BMS1 ribosome biogenesis factor)
- PTCHD4 (patched domain containing 4)
- SEC23A (SEC23 homolog A, COPII component)
- DCLK1 (doublecortin like kinase 1)
- ASAP1 (ArfGAP with SH3 domain, ankyrin repeat and PH domain 1)
- MCOLN1 (mucolipin TRP cation channel 1)
- NDUFV1 (NADH:ubiquinone oxidoreductase core subunit V1)
- YTHDF1 (YTH N6-methyladenosine RNA binding protein F1)
- SACK1D (scaffolding CK1 anchoring protein D)
- MED24 (mediator complex subunit 24)
- GLS2 (glutaminase 2)
- ATP13A3 (ATPase 13A3)
- NEUROG2 (neurogenin 2)
- GSAP (gamma-secretase activating protein)
- SYT7 (synaptotagmin 7)
- CCDC27 (coiled-coil domain containing 27)
- RBM41 (RNA binding motif protein 41)
- NCBP1 (nuclear cap binding protein subunit 1)
- ACACA (acetyl-CoA carboxylase alpha)
- ATG3 (autophagy related 3)
- NSMCE2 (NSE2 SUMO ligase component of SMC5/6 complex)
- AKAP6 (A-kinase anchoring protein 6)
- MEDAG (mesenteric estrogen dependent adipogenesis)
- MEAF6 (MYST/Esa1 associated factor 6)
- ZNF296 (zinc finger protein 296)
- CCSER2 (coiled-coil serine rich protein 2)
- LOC101928220
- RAPGEF2 (Rap guanine nucleotide exchange factor 2)
- KRT77 (keratin 77)
- SGPL1 (sphingosine-1-phosphate lyase 1)
- SF3B5 (splicing factor 3b subunit 5)
- KCNC3 (potassium voltage-gated channel subfamily C member 3)
- POF1B (POF1B actin binding protein)
- TFF1 (trefoil factor 1)
- ASXL1 (ASXL transcriptional regulator 1)
- FERD3L (Fer3 like bHLH transcription factor)
- IKBKG (inhibitor of nuclear factor kappa B kinase regulatory subunit gamma)
- USPL1 (ubiquitin specific peptidase like 1)
- ARHGAP10 (Rho GTPase activating protein 10)
- CNOT11 (CCR4-NOT transcription complex subunit 11)
- TPI1 (triosephosphate isomerase 1)
- COX14 (cytochrome c oxidase assembly factor COX14)
- GRAMD1B (GRAM domain containing 1B)
- CETN1 (centrin 1)
- CDK11A (cyclin dependent kinase 11A)
- RASL12 (RAS like family 12)
- VAV2 (vav guanine nucleotide exchange factor 2)
- ABCA7 (ATP binding cassette subfamily A member 7)
- ZC3H7B (zinc finger CCCH-type containing 7B)
- PTPN4 (protein tyrosine phosphatase non-receptor type 4)
- THEM6 (thioesterase superfamily member 6)
- COQ8A (coenzyme Q8A)
- C11orf87 (chromosome 11 open reading frame 87)
- ZNF606 (zinc finger protein 606)
- TFIP11 (tuftelin interacting protein 11)
- FEN1 (flap structure-specific endonuclease 1)
- OR8D4 (olfactory receptor family 8 subfamily D member 4)
- HINT3 (histidine triad nucleotide binding protein 3)
- VWC2L (von Willebrand factor C domain containing 2 like)
- PYGO1 (pygopus family PHD finger 1)
- CCDC43 (coiled-coil domain containing 43)
- NCAPD3 (non-SMC condensin II complex subunit D3)
- MAN1A2 (mannosidase alpha class 1A member 2)
- PPP2R2D (protein phosphatase 2 regulatory subunit Bdelta)
- CYP2S1 (cytochrome P450 family 2 subfamily S member 1)
